GO term: peptidoglycan catabolic process
Species: Mus musculus
Database: Gene Ontology annotations
Description: The chemical reactions and pathways resulting in the breakdown of peptidoglycans, any of a class of glycoconjugates found in bacterial cell walls and consisting of long glycan strands of alternating residues of beta-(1,4) linked N-acetylglucosamine and N-acetylmuramic acid, cross-linked by short peptides.
Identifier: GO:0009253
Synonyms: murein catabolic process; murein catabolism; peptidoglycan breakdown; peptidoglycan catabolism; peptidoglycan degradation
Parent terms: is a peptidoglycan metabolic process; is a glycosaminoglycan catabolic process
Aspect: biological process
Evidence codes: IEA electronic annotation

Genes annotated directly: involved in, IEA (6):
Lyg1, Pglyrp2, Lyg2, Pglyrp3, Pglyrp1, Pglyrp4
